Organism: Homo sapiens
Source: MSigDB 2026.2.Hs, GO biological process

Members (9):
- ATP1B1 (ATPase Na+/K+ transporting subunit beta 1)
- CAV1 (caveolin 1)
- CD24 (CD24 molecule)
- CYP46A1 (cytochrome P450 family 46 subfamily A member 1)
- FLOT2 (flotillin 2)
- MYADM (myeloid associated differentiation marker)
- NEGR1 (neuronal growth regulator 1)
- RFTN1 (raftlin, lipid raft linker 1)
- ZDHHC2 (zDHHC palmitoyltransferase 2)

Gene set: GOBP_PROTEIN_LOCALIZATION_TO_MEMBRANE_RAFT
protein localization to membrane raft
Exact source: GO:1903044
